# medium-chain fatty-acyl-CoA catabolic process (GO:0036114)

Organism: Homo sapiens
Source: miEAA, GO Annotations indirect mature

microRNAs (124):
hsa-miR-9-5p, hsa-miR-548ac, hsa-miR-942-3p, hsa-miR-411-3p, hsa-miR-6758-5p, hsa-miR-6724-5p, hsa-miR-379-5p, hsa-miR-6854-5p, hsa-miR-4524b-3p, hsa-miR-6851-5p, hsa-miR-6788-5p, hsa-let-7b-5p, hsa-miR-324-3p, hsa-miR-6771-3p, hsa-miR-3190-5p, hsa-miR-627-3p, hsa-miR-2467-3p, hsa-miR-4267, hsa-miR-4537, hsa-miR-6847-3p, hsa-miR-4728-5p, hsa-miR-623, hsa-miR-6755-5p, hsa-miR-7977, hsa-miR-4464,
hsa-miR-490-3p, hsa-miR-455-3p, hsa-miR-5006-3p, hsa-miR-7106-5p, hsa-miR-940, hsa-miR-1228-3p, hsa-miR-4470, hsa-miR-3938, hsa-miR-4780, hsa-miR-6134, hsa-miR-4786-5p, hsa-miR-4692, hsa-miR-548d-3p, hsa-miR-4695-5p, hsa-miR-650, hsa-miR-30b-3p, hsa-miR-4748, hsa-miR-3689a-3p, hsa-miR-4762-3p, hsa-miR-590-3p, hsa-miR-194-5p, hsa-miR-4755-5p, hsa-miR-4293, hsa-miR-1273h-5p, hsa-miR-197-5p,
hsa-miR-3132, hsa-miR-7847-3p, hsa-miR-26b-5p, hsa-miR-3171, hsa-miR-377-5p, hsa-miR-4722-5p, hsa-miR-3689b-3p, hsa-miR-887-5p, hsa-miR-6811-3p, hsa-miR-6808-5p, hsa-miR-6773-5p, hsa-miR-30c-1-3p, hsa-miR-6856-5p, hsa-miR-548bb-3p, hsa-miR-30c-2-3p, hsa-miR-4768-3p, hsa-miR-3192-3p, hsa-miR-4649-3p, hsa-miR-204-5p, hsa-miR-3689d, hsa-miR-548h-3p, hsa-miR-26a-5p, hsa-miR-6780b-3p, hsa-miR-4514, hsa-miR-6849-3p,
hsa-miR-665, hsa-miR-5186, hsa-miR-18a-3p, hsa-miR-1827, hsa-miR-4804-3p, hsa-miR-7851-3p, hsa-miR-3913-5p, hsa-miR-6086, hsa-miR-24-3p, hsa-miR-3148, hsa-miR-548as-3p, hsa-miR-155-5p, hsa-miR-1910-3p, hsa-miR-6883-5p, hsa-miR-6880-5p, hsa-miR-6785-5p, hsa-miR-342-3p, hsa-miR-211-5p, hsa-miR-548z, hsa-miR-4284, hsa-miR-3122, hsa-miR-7162-3p, hsa-miR-6511a-5p, hsa-miR-6513-5p, hsa-miR-3612,
hsa-miR-6799-5p, hsa-miR-6811-5p, hsa-miR-6779-5p, hsa-miR-149-3p, hsa-miR-3926, hsa-let-7e-5p, hsa-miR-379-3p, hsa-miR-1229-3p, hsa-miR-3192-5p, hsa-miR-6499-3p, hsa-miR-6780a-5p, hsa-miR-450a-1-3p, hsa-miR-3529-5p, hsa-miR-124-3p, hsa-miR-6124, hsa-miR-214-5p, hsa-miR-6511b-5p, hsa-miR-142-3p, hsa-miR-548s, hsa-miR-6516-5p, hsa-miR-6893-5p, hsa-miR-3689c, hsa-miR-6514-3p, hsa-miR-4502
